Organism: Mus musculus
Source: MSigDB 2026.2.Mm, GO biological process

Members (8):
Bmp4, Bmp7, Ctnnd1, Sulf1, Tacstd2, Tbx2, Tnf, Wnt5a

Set: GOBP_NEGATIVE_REGULATION_OF_MORPHOGENESIS_OF_AN_EPITHELIUM
negative regulation of morphogenesis of an epithelium
Exact source: GO:1905331
